Organism: Homo sapiens
Source: DisGeNET, curated associations
Class: Disease or Syndrome

Associated genes (44):
- ALB (albumin): score 0.60; CTD; 1 papers
- ACE (angiotensin I converting enzyme): score 0.60; CTD; 4 papers
- FN1 (fibronectin 1): score 0.60; CTD; 1 papers
- NFE2L2 (NFE2 like bZIP transcription factor 2): score 0.60; CTD; 1 papers
- NOS3 (nitric oxide synthase 3): score 0.60; CTD; 1 papers
- SERPINE1 (serpin family E member 1): score 0.60; CTD; 1 papers
- PPARG (peroxisome proliferator activated receptor gamma): score 0.60; CTD; 1 papers
- CCL2 (C-C motif chemokine ligand 2): score 0.60; CTD; 1 papers
- TGFB1 (transforming growth factor beta 1): score 0.60; CTD; 2 papers
- TGFBI (transforming growth factor beta induced): score 0.53; CTD; 1 papers
- MFN2 (mitofusin 2): score 0.50; CTD; 1 papers
- AGT (angiotensinogen): score 0.40; CTD; 2 papers
- VEGFA (vascular endothelial growth factor A): score 0.40; CTD; 1 papers
- ADIPOQ (adiponectin, C1Q and collagen domain containing): score 0.40; CTD; 1 papers
- ELMO1 (engulfment and cell motility 1): score 0.40; CTD; 1 papers
- TXNIP (thioredoxin interacting protein): score 0.40; CTD; 1 papers
- ACE2 (angiotensin converting enzyme 2): score 0.40; CTD; 1 papers
- CNDP1 (carnosine dipeptidase 1): score 0.40; CTD; 3 papers
- INS (insulin): score 0.39; CTD; 3 papers
- SOD2 (superoxide dismutase 2): score 0.37; CTD; 1 papers
- PON1 (paraoxonase 1): score 0.35; CTD; 1 papers
- RELA (RELA proto-oncogene, NF-kB subunit): score 0.35; CTD; 1 papers
- GAS6 (growth arrest specific 6): score 0.34; CTD; 1 papers
- CNDP2 (carnosine dipeptidase 2): score 0.34; CTD; 1 papers
- HNF1A (HNF1 homeobox A): score 0.32; GENOMICS_ENGLAND; 0 papers
- AOC3 (amine oxidase copper containing 3): score 0.32; CTD; 1 papers
- CDKN1A (cyclin dependent kinase inhibitor 1A): score 0.31; CTD; 1 papers
- COL4A1 (collagen type IV alpha 1 chain): score 0.31; CTD; 2 papers
- KDR (kinase insert domain receptor): score 0.31; CTD; 1 papers
- KLK1 (kallikrein 1): score 0.31; CTD; 1 papers
- LEPR (leptin receptor): score 0.31; CTD; 1 papers
- MDK (midkine): score 0.31; CTD; 1 papers
- TGFBR2 (transforming growth factor beta receptor 2): score 0.31; CTD; 1 papers
- AXL (AXL receptor tyrosine kinase): score 0.30; CTD; 1 papers
- MYCN (MYCN proto-oncogene, bHLH transcription factor): score 0.30; GENOMICS_ENGLAND; 0 papers
- PRKCE (protein kinase C epsilon): score 0.30; CTD; 1 papers
- PTPN11 (protein tyrosine phosphatase non-receptor type 11): score 0.30; GENOMICS_ENGLAND; 0 papers
- TNFAIP1 (TNF alpha induced protein 1): score 0.30; CTD; 1 papers
- VDAC1 (voltage dependent anion channel 1): score 0.30; CTD; 1 papers
- VDAC2 (voltage dependent anion channel 2): score 0.30; CTD; 1 papers
- TINAG (tubulointerstitial nephritis antigen): score 0.30; CTD; 1 papers
- ALPK1 (alpha kinase 1): score 0.30; CTD; 1 papers
- DGKH (diacylglycerol kinase eta): score 0.30; CTD; 1 papers
- MIR145 (microRNA 145): score 0.30; CTD; 1 papers

Disease: Diabetic Nephropathy
UMLS: C0011881
